# PMC5364060-NIHMS808256-supplement-supp table1.xlsx-ST1a-LS Pathways Down - Genes-Protein Secretion

Organism: Homo sapiens
Source: Enrichr library Rummagene signatures
Set type: gene sets mined from supplementary tables of open-access papers
Resource: https://rummagene.com/

Labelled down (38):
- IGF2R (insulin like growth factor 2 receptor)
- TSG101 (tumor susceptibility 101)
- RPS6KA3 (ribosomal protein S6 kinase A3)
- PPT1 (palmitoyl-protein thioesterase 1)
- CLCN3 (Cl-/H+ antiporter 3)
- RAB22A (RAB22A, member RAS oncogene family)
- LMAN1 (lectin, mannose binding 1)
- AP3B1 (adaptor related protein complex 3 subunit beta 1)
- LAMP2 (lysosome associated membrane protein 2)
- COPB1 (coat protein complex I subunit beta 1)
- VPS4B (vacuolar protein sorting 4 homolog B)
- ADAM10 (ADAM metallopeptidase domain 10)
- SNAP23 (synaptosome associated protein 23)
- OCRL (OCRL inositol polyphosphate-5-phosphatase)
- ABCA1 (ATP binding cassette subfamily A member 1)
- NAPA (NSF attachment protein alpha)
- DNM1L (dynamin 1L)
- CLTC (clathrin heavy chain)
- TMED2 (transmembrane p24 trafficking protein 2)
- SH3GL2 (SH3 domain containing GRB2 like 2, endophilin A1)
- ZW10 (zw10 kinetochore protein)
- TMED10 (transmembrane p24 trafficking protein 10)
- COPB2 (coat protein complex I subunit beta 2)
- GBF1 (golgi brefeldin A resistant guanine nucleotide exchange factor 1)
- ARFIP1 (ARF interacting protein 1)
- ARCN1 (archain 1 coat protein complex I subunit delta)
- NAPG (NSF attachment protein gamma)
- AP1G1 (adaptor related protein complex 1 subunit gamma 1)
- KIF1B (kinesin family member 1B)
- ATP6V1H (ATPase H+ transporting V1 subunit H)
- SEC22B (SEC22 homolog B, vesicle trafficking protein)
- STAM (signal transducing adaptor molecule)
- SCAMP1 (secretory carrier membrane protein 1)
- ARFGEF1 (ARF guanine nucleotide exchange factor 1)
- MAPK1 (mitogen-activated protein kinase 1)
- COG2 (component of oligomeric golgi complex 2)
- SEC31A (SEC31 homolog A, COPII component)
- ARFGEF2 (ARF guanine nucleotide exchange factor 2)

Study: PMC5364060
